Organism: Mus musculus
Source: MSigDB 2026.2.Mm, GO biological process

Members (127):
- Acbd3 (acyl-Coenzyme A binding domain containing 3)
- Akt1 (Akt serine/threonine kinase 1)
- Ank1 (ankyrin 1, erythroid)
- Arcn1 (archain 1)
- Arf1 (ARF GTPase 1)
- Bcap29 (B cell receptor associated protein 29)
- Bcap31 (B cell receptor associated protein 31)
- Bet1 (Bet1 golgi vesicular membrane trafficking protein)
- Cd81 (CD81 antigen)
- Cideb (cell death-inducing DNA fragmentation factor, alpha subunit-like effector B)
- Cnih4 (cornichon family AMPA receptor auxiliary protein 4)
- Cog3 (component of oligomeric golgi complex 3)
- Copa (coatomer protein complex subunit alpha)
- Copb1 (coatomer protein complex, subunit beta 1)
- Creb3l2 (cAMP responsive element binding protein 3-like 2)
- Cul3 (cullin 3)
- Ergic1 (endoplasmic reticulum-golgi intermediate compartment 1)
- Ergic2 (ERGIC and golgi 2)
- Ergic3 (ERGIC and golgi 3)
- Erp29 (endoplasmic reticulum protein 29)
- Gas1 (growth arrest specific 1)
- Gdi1 (GDP dissociation inhibitor 1)
- Gltp (glycolipid transfer protein)
- Golga2 (golgin A2)
- Golt1a (golgi transport 1A)
- Golt1b (golgi transport 1B)
- Gosr1 (golgi SNAP receptor complex member 1)
- Htt (huntingtin)
- Hyou1 (hypoxia up-regulated 1)
- Ier3ip1 (immediate early response 3 interacting protein 1)
- Insig1 (insulin induced gene 1)
- Klhl12 (kelch-like 12)
- Lman1 (lectin, mannose-binding, 1)
- Lman1l (lectin, mannose-binding 1 like)
- Lman2 (lectin, mannose-binding 2)
- Lman2l (lectin, mannose-binding 2-like)
- Lmf1 (lipase maturation factor 1)
- Lrrk2 (leucine-rich repeat kinase 2)
- Mapk15 (mitogen-activated protein kinase 15)
- Mia2 (MIA SH3 domain ER export factor 2)
- Mia3 (MIA SH3 domain ER export factor 3)
- Mppe1 (metallophosphoesterase 1)
- Nrbp1 (nuclear receptor binding protein 1)
- Pdcd6 (programmed cell death 6)
- Pef1 (penta-EF hand domain containing 1)
- Pgap1 (post-GPI attachment to proteins 1)
- Preb (prolactin regulatory element binding)
- Rab1a (RAB1A, member RAS oncogene family)
- Rab1b (RAB1B, member RAS oncogene family)
- Rab43 (RAB43, member RAS oncogene family)
- Rabggta (Rab geranylgeranyl transferase, a subunit)
- Rangrf (RAN guanine nucleotide release factor)
- Rint1 (RAD50 interactor 1)
- Rnf115 (ring finger protein 115)
- Rnf139 (ring finger protein 139)
- Sar1a (secretion associated Ras related GTPase 1A)
- Sar1b (secretion associated Ras related GTPase 1B)
- Scap (SREBF chaperone)
- Scfd1 (Sec1 family domain containing 1)
- Sec13 (SEC13 homolog, nuclear pore and COPII coat complex component)
- Sec16a (SEC16 homolog A, endoplasmic reticulum export factor)
- Sec16b (SEC16 homolog B, endoplasmic reticulum export factor)
- Sec22a (SEC22 homolog A, vesicle trafficking protein)
- Sec22b (SEC22 homolog B, vesicle trafficking protein)
- Sec22c (SEC22 homolog C, vesicle trafficking protein)
- Sec23a (SEC23 homolog A, COPII coat complex component)
- Sec23b (SEC23 homolog B, COPII coat complex component)
- Sec24a (SEC24 homolog A, COPII coat complex component)
- Sec24b (SEC24 homolog B, COPII coat complex component)
- Sec24c (SEC24 homolog C, COPII coat complex component)
- Sec24d (SEC24 homolog D, COPII coat complex component)
- Sec31a (SEC31 homolog A, COPII coat complex component)
- Sec31b (SEC31 homolog B, COPII coat complex component)
- Shisa5 (shisa family member 5)
- Sorl1 (sortilin-related receptor, LDLR class A repeats-containing)
- Spast (spastin)
- Steep1 (STING1 ER exit protein 1)
- Stx17 (syntaxin 17)
- Stx18 (syntaxin 18)
- Stx5a (syntaxin 5A)
- Surf4 (surfeit gene 4)
- Tbc1d20 (TBC1 domain family, member 20)
- Tex261 (testis expressed gene 261)
- Tfg (Trk-fused gene)
- Tg (thyroglobulin)
- Tmed1 (transmembrane p24 trafficking protein 1)
- Tmed10 (transmembrane p24 trafficking protein 10)
- Tmed11 (transmembrane p24 trafficking protein 11)
- Tmed2 (transmembrane p24 trafficking protein 2)
- Tmed3 (transmembrane p24 trafficking protein 3)
- Tmed4 (transmembrane p24 trafficking protein 4)
- Tmed5 (transmembrane p24 trafficking protein 5)
- Tmed6 (transmembrane p24 trafficking protein 6)
- Tmed7 (transmembrane p24 trafficking protein 7)
- Tmed9 (transmembrane p24 trafficking protein 9)
- Trappc1 (trafficking protein particle complex 1)
- Trappc10 (trafficking protein particle complex 10)
- Trappc11 (trafficking protein particle complex 11)
- Trappc12 (trafficking protein particle complex 12)
- Trappc13 (trafficking protein particle complex 13)
- Trappc2 (trafficking protein particle complex 2)
- Trappc2l (trafficking protein particle complex 2L)
- Trappc3 (trafficking protein particle complex 3)
- Trappc3l (trafficking protein particle complex 3 like)
- Trappc4 (trafficking protein particle complex 4)
- Trappc5 (trafficking protein particle complex 5)
- Trappc6a (trafficking protein particle complex 6A)
- Trappc6b (trafficking protein particle complex 6B)
- Trappc8 (trafficking protein particle complex 8)
- Trappc9 (trafficking protein particle complex 9)
- Trip11 (thyroid hormone receptor interactor 11)
- Use1 (unconventional SNARE in the ER 1 homolog (S. cerevisiae))
- Uso1 (USO1 vesicle docking factor)
- Vapa (vesicle-associated membrane protein, associated protein A)
- Vapb (vesicle-associated membrane protein, associated protein B and C)
- Vcp (valosin containing protein)
- Vti1a (vesicle transport through interaction with t-SNAREs 1A)
- Whamm (WAS protein homolog associated with actin, golgi membranes and microtubules)
- Yif1a (Yip1 interacting factor homolog A (S. cerevisiae))
- Yif1b (Yip1 interacting factor homolog B (S. cerevisiae))
- Yipf4 (Yip1 domain family, member 4)
- Yipf5 (Yip1 domain family, member 5)
- Yipf6 (Yip1 domain family, member 6)
- Yipf7 (Yip1 domain family, member 7)
- Ykt6 (YKT6 v-SNARE homolog (S. cerevisiae))
- Ywhae (tyrosine 3-monooxygenase/tryptophan 5-monooxygenase activation protein, epsilon polypeptide)
- Zw10 (zw10 kinetochore protein)

Set: GOBP_ENDOPLASMIC_RETICULUM_TO_GOLGI_VESICLE_MEDIATED_TRANSPORT
endoplasmic reticulum to Golgi vesicle-mediated transport
Exact source: GO:0006888
